Organism: Bos taurus
Source: Gene Ontology annotations
Aspect: cellular component
Evidence codes: IEA electronic annotation; ISS sequence or structural similarity

Genes annotated directly (1):
- AKAP5 (A-kinase anchoring protein 5): located in, ISS; IEA

GO term: postsynaptic recycling endosome membrane
The lipid bilayer surrounding a postsynaptic recycling endosome.
Identifier: GO:0098944
Parent terms: is a postsynaptic endosome membrane; part of postsynaptic recycling endosome
